# FOXA1 26769127 Chip-Seq PDAC-Cell Line Human

Organism: Homo sapiens
Source: Enrichr library ChEA 2022
Set type: target genes near binding peaks of a transcription factor in ChIP experiments
Resource: https://maayanlab.cloud/chea3/

Genes (1658):
AAK1, AATF, ABCA5, ABCA6, ABCB10, ABCC4, ABCD2, ABCF2, ABHD4, ABI1, ABL2, ABLIM1, ACAD11, ACADM, ACBD5, ACBD6, ACMSD, ACOT7, ACP6, ACSF2, ACSL5, ACSS1, ACSS2, ACSS3, ACTN1,
ADAM15, ADAM8, ADAMTS1, ADAMTS14, ADAMTSL3, ADARB2, ADD3, ADH1C, ADK, ADM, ADRB1, ADSL, AFAP1, AGRN, AHCY, AHCYL1, AHNAK, AHNAK2, AIDA, AK2, AKR1C3, AKR1C4, AKT3, ALCAM, ALDH18A1,
ALDH9A1, ALPK3, AMBN, AMHR2, AMIGO2, AMOTL2, AMPD3, ANGEL1, ANGEL2, ANGPTL1, ANKRD1, ANKRD10, ANKRD13D, ANKRD2, ANKRD22, ANKRD33, ANKRD35, ANKRD40, ANKRD53, ANP32A, ANP32E, ANTXR2, ANXA11, ANXA2, AP1G2,
AP1M1, AP3D1, APLP2, AQP5, ARAP1, ARCN1, ARF6, ARHGAP21, ARHGAP22, ARHGAP5, ARHGAP6, ARHGDIB, ARHGEF10L, ARHGEF12, ARHGEF17, ARID3B, ARID5B, ARIH1, ARL5B, ARL6IP5, ARNT, ARPC5, ARRB1, ARRB2, ARRDC2,
ARRDC3, ARRDC4, ARSB, ARTN, ASB13, ASB2, ASH1L, ASNSD1, ASPH, ASPM, ATAD1, ATE1, ATF1, ATF3, ATF6, ATG16L2, ATG2B, ATIC, ATN1, ATP13A2, ATP1A1, ATP1B1, ATP1B3, ATP2B4, ATP6V0A1,
ATP6V0A4, ATP6V0B, ATP6V1G3, ATP8B1, ATXN1, ATXN2L, AURKB, AVPI1, B3GALNT2, B3GNT3, B4GALT1, B4GALT3, B9D2, BAIAP2L1, BAMBI, BATF3, BAZ1A, BCAR3, BCAT1, BCCIP, BCL10, BCL11B, BCL2, BCL2L14, BCL7A,
BCL9, BCL9L, BCR, BHLHE40, BHLHE41, BICC1, BIRC2, BIRC3, BLCAP, BLOC1S2, BLZF1, BMP3, BMPR1A, BNIP3, BOLA1, BRMS1L, BSCL2, BSDC1, BSG, BTBD1, BTBD8, BTF3L4, BTG1, BTRC, BUB1,
BUB1B, BUB3, C2CD2L, C2CD4D, C4BPB, CA4, CAB39, CABYR, CACNG4, CADM1, CALM2, CALML4, CAMK1D, CAMK4, CAMTA1, CAPN2, CAPN9, CAPRIN2, CARD16, CASP8, CBL, CBLC, CBR3, CCBE1, CCDC117,
CCDC122, CCDC152, CCDC18, CCDC6, CCDC68, CCDC82, CCDC83, CCDC86, CCDC88C, CCDC90B, CCNB1IP1, CCND1, CCNI, CCNK, CCT3, CCT8, CD1A, CD300LF, CD38, CD46, CD59, CDA, CDC123, CDC14A, CDC42BPA,
CDC42BPB, CDC42EP3, CDC7, CDCA4, CDH24, CDH26, CDHR2, CDK17, CDK2, CDK8, CDKL1, CDKN2C, CDNF, CDV3, CEBPB, CEBPD, CELF1, CENPF, CENPL, CEP350, CEP57, CEP68, CEPT1, CFH, CFL2,
CGGBP1, CGN, CHD1L, CHD2, CHD4, CHD9, CHEK1, CHI3L2, CHKA, CHMP4B, CHRNA5, CHRNB4, CHUK, CKAP2, CKAP5, CKS1B, CLCA2, CLCA4, CLCF1, CLDN16, CLDN9, CLEC2D, CLIC1, CLINT1, CLIP1,
CLIP4, CLK4, CLNS1A, CLPX, CLSTN1, CLTC, CMIP, CMPK1, CMPK2, CMTM2, CNIH3, CNN3, CNNM1, CNNM2, CNNM4, CNOT6L, CNR2, COG2, COL17A1, COMMD3, COQ6, CORO7, COX11, COX8A, CP,
CPD, CPEB3, CPNE8, CRABP2, CREB3L1, CREBL2, CREBZF, CRIM1, CRK, CRLS1, CRTC2, CRY1, CRYL1, CRYZ, CSGALNACT2, CSNK1A1, CTBP2, CTBS, CTCF, CTNNAL1, CTNNBIP1, CTSE, CTSF, CTTN, CTTNBP2NL,
CUL5, CXCL17, CXCL5, CYB5R1, CYB5R5, CYBA, CYP26A1, CYP26B1, CYP26C1, CYP27B1, CYP2C18, CYP2C9, CYP2E1, CYP2J2, CYP2R1, DAD1, DAGLA, DBN1, DBT, DCAF6, DCAKD, DCDC2, DCHS1, DCLRE1A, DCLRE1C,
DCP2, DCTN2, DCUN1D1, DCUN1D5, DDI2, DDIT4, DDR1, DDX20, DDX3X, DDX52, DDX59, DDX6, DEDD, DEGS1, DEK, DENND1B, DENND2C, DGKA, DGKE, DGKZ, DHCR24, DHCR7, DHRS3, DHTKD1, DHX15,
DHX32, DHX9, DIP2B, DKK1, DLGAP4, DMTF1, DMXL1, DNA2, DNAAF19, DNAH5, DNAJB12, DNAJB2, DNAJC10, DNAJC16, DNAJC21, DNAJC9, DNALI1, DNM1L, DNMBP, DNMT3B, DOCK7, DPAGT1, DPF3, DPP4, DPYD,
DR1, DRAM1, DRC12, DRC8, DSC2, DSG2, DTHD1, DTNB, DTX4, DUSP12, DUSP14, DUSP16, DUSP28, DUSP5, DUT, DYNLL2, DYNLRB1, DZIP3, E2F6, E2F7, ECHDC2, EDIL3, EEA1, EED, EEF2K,
EFCAB7, EFHB, EFNA1, EGLN1, EGLN2, EGLN3, EGR2, EHBP1L1, EHD1, EHF, EID1, EIF2AK4, EIF3A, EIF3J, EIF4B, ELF1, ELK4, ELL2, ELOVL1, ELOVL3, EML5, EMP1, ENC1, ENO1, ENSA,
ENTPD4, ENTPD7, EPAS1, EPB41L1, EPB41L5, EPHA2, EPHB2, EPHX4, EPS8L2, EPS8L3, ERBB3, ERLIN1, ERN1, ERP29, ERRFI1, ESR2, ESRP2, ESYT1, ETS2, ETV4, EVPL, EXO1, EXOC6, EXOSC1, EXOSC10,
EXTL1, EYA3, F11R, F2, F2R, F2RL1, F3, F5, FAF1, FAM111A, FAM131C, FAM177B, FAM186A, FAM24B, FAM53B, FASLG, FASTKD5, FBXL15, FBXL20, FBXL3, FBXL8, FBXO11, FBXO28, FBXO31, FBXO42,
FCGBP, FCGR2A, FCHO2, FCHSD2, FCRL2, FDPS, FDX1, FEM1B, FGD6, FGF1, FGFBP1, FGFRL1, FGGY, FHAD1, FIBP, FKBP2, FLRT2, FMO4, FMO5, FNBP1L, FOSL1, FOXB1, FOXD1, FOXD3, FOXG1,
FOXJ3, FOXK1, FOXO3, FRAT2, FRMD5, FST, FUS, FUZ, FXYD2, FXYD6, FZD10, G0S2, G3BP1, GABPB1, GADD45A, GADD45B, GAL3ST1, GALE, GALNT4, GAPDH, GAPDHS, GAS2L3, GAST, GATAD2B, GBF1,
GBP1, GBP2, GBP3, GBP6, GCOM1, GDAP2, GDE1, GDF15, GFRA1, GGPS1, GHITM, GINS3, GJA8, GJB3, GJB4, GJB5, GJD3, GLIPR1, GLRX2, GLRX3, GLUD1, GLUL, GMEB1, GMPR2, GNG12,
GNMT, GOLGA5, GOLGA7B, GOLGA8A, GOLPH3L, GOLT1A, GORASP2, GOT1, GPATCH2, GPATCH8, GPBP1L1, GPCPD1, GPHN, GPR176, GPRC5A, GPX4, GRAMD1A, GREM2, GRHL3, GRK5, GRN, GSG1, GSK3A, GSTO1, GSTP1,
GTF2A1, GTF2B, GTPBP4, GUCA1A, GUCA2A, GULP1, GXYLT1, HAL, HAPLN2, HAPLN3, HAUS4, HAX1, HBA1, HDAC1, HDDC3, HDGF, HECTD1, HECTD2, HELB, HELLS, HEXIM1, HEXIM2, HFE, HHAT, HIF1A,
HIF1AN, HIP1R, HIVEP1, HIVEP3, HK1, HMCN1, HMG20A, HMGB1, HMGB2, HNRNPF, HNRNPH3, HNRNPR, HNRNPUL1, HOOK1, HOXA3, HP1BP3, HPS6, HSPA8, HSPB1, HSPB8, HSPG2, HTR3A, HTR7, HYAL3, HYI,
ID3, IDI1, IER2, IER3IP1, IER5, IFFO2, IFI44, IFI6, IFIT1, IFIT2, IFIT3, IFIT5, IFNAR2, IFRD1, IFT140, IGFBP6, IKBKE, IKZF3, IKZF5, IL10, IL10RA, IL12B, IL18, IL22RA1, IL4R,
IL6R, IL6ST, INCENP, INF2, ING1, ING2, INO80C, INO80D, INPP4A, INPP5B, INPPL1, INTS5, IPO8, IRF1, IRF6, IRS1, ISG20, ITGA10, ITGA2, ITGB3, ITGBL1, ITIH2, ITPKC, IVL, IVNS1ABP,
JAKMIP1, JMJD1C, JMY, JUN, JUNB, KAT2B, KAZALD1, KBTBD2, KCMF1, KCNAB2, KCNJ11, KCNK1, KCNN4, KCTD3, KDM1A, KDM3B, KDM5B, KDSR, KHNYN, KIAA0040, KIAA0232, KIAA0319L, KIF11, KIF21A, KIF26B,
KITLG, KLF6, KLF7, KLHDC1, KLHDC7A, KLHDC8A, KLHL12, KLHL20, KLHL21, KMO, KPNA6, KRCC1, KRT17, KRT18, KRT5, KRT75, KRT80, KRTAP4-7, KRTAP4-8, KRTAP5-10, KTN1, LACTB2, LAD1, LAMB3, LAMC1,
LAMC2, LAP3, LARP4, LASP1, LCK, LCOR, LDB1, LDLRAD1, LGALS3, LGALS8, LGR5, LGTN, LHFPL2, LIPG, LIPT2, LMCD1, LMO4, LMO7, LNX2, LOC728743, LOXL4, LRCH1, LRIG2, LRIG3, LRP5,
LRRC1, LRRC28, LRRC36, LRRC58, LRRC8B, LRRFIP1, LRTOMT, LTA4H, LTB4R2, LYPLA2, LYPLAL1, LYRM1, LYST, LZTS2, MADD, MAFK, MAGEF1, MAGI3, MAP2K3, MAP3K14, MAP3K8, MAP3K9, MAP4K4, MAP4K5, MAPK14,
MAPKBP1, MARK1, MARVELD2, MAST4, MATR3, MBIP, MBNL2, MBOAT1, MBOAT2, MCL1, MCTP1, MDK, MDM4, ME3, MECOM, MED13, MED15, MED17, MED19, MEGF6, MEIS2, MEMO1, METRN, METTL13, MGA,
MGMT, MGP, MGST2, MGST3, MID1IP1, MIER1, MINK1, MIPOL1, MKNK2, MLLT6, MLXIP, MMAB, MMP10, MMS19, MND1, MORC3, MPP2, MPRIP, MPZL1, MPZL2, MPZL3, MREG, MRPL42, MRPL48, MRPS14,
MRPS16, MRPS21, MRPS23, MSI2, MT2A, MTAP, MTF2, MTHFR, MTMR10, MTMR11, MTMR2, MTOR, MTPAP, MUC1, MXD1, MXI1, MYH9, MYL6, MYL6B, MYO10, MYO18A, MYO6, MYOF, MYPN, MYSM1,
N4BP2L1, NAA20, NAB2, NADK, NADSYN1, NAMPT, NAPB, NAT8, NAV2, NAV3, NBL1, NBN, NCF2, NCOA3, NCOA5, NDUFAF1, NDUFB4, NDUFS5, NDUFS8, NECAP2, NEDD1, NEGR1, NEK6, NEK7, NEK9,
NETO2, NEURL3, NEXN, NFASC, NFAT5, NFATC3, NFE2L2, NGRN, NHLRC2, NHLRC3, NHSL3, NIPAL1, NIPAL3, NLRP1, NNMT, NOC3L, NOG, NOL11, NOLC1, NOM1, NPAT, NPM2, NPY1R, NQO2, NR0B2,
NR2F6, NR3C2, NR5A2, NRBF2, NRCAM, NRG3, NRP1, NSFL1C, NSUN4, NT5C2, NT5E, NTNG1, NTSR1, NUDT17, NUDT3, NUDT4, NUF2, NUMB, NUP133, NUP210L, NUP35, NUP50, NUP54, NUP88, NUPR1,
NUSAP1, NVL, NYNRIN, OAS2, OASL, ODF2L, OGFOD2, OMA1, ONECUT2, OPN3, OPTN, OR11L1, OR4B1, OR52M1, ORAI1, OSBP2, OSBPL9, OSMR, OTUB1, OTUB2, OTUD7B, P4HA1, PABPN1, PADI1, PADI3,
PAFAH2, PANK1, PANK2, PANK3, PANX1, PAPLN, PAQR9, PARD3, PARD6B, PARK7, PARP16, PAWR, PBX1, PCDH1, PCDH7, PCGF5, PCK2, PCYT2, PDCD2L, PDE4DIP, PDE8A, PDK1, PDLIM1, PDLIM5, PDX1,
PDZRN4, PELI2, PER1, PER2, PET117, PEX12, PEX13, PEX19, PEX5, PFKFB3, PFKL, PFN2, PGAM1, PGAP1, PGM1, PGM2L1, PHACTR4, PHC2, PHF13, PHF20, PHF21A, PHLDA1, PHLDA2, PHLDB2, PHYH,
PI4K2A, PIAS3, PICALM, PID1, PIF1, PIGK, PIGM, PIGU, PIK3AP1, PIK3R1, PIK3R3, PIK3R4, PIP4K2B, PIP5K1A, PITPNM1, PIWIL1, PKD2L2, PKN2, PKP2, PLA2G12B, PLA2G1B, PLA2G2E, PLA2G4D, PLAC8, PLCB2,
PLEK2, PLEKHA1, PLEKHA5, PLEKHA7, PLEKHB2, PLEKHG3, PLEKHG7, PLEKHN1, PLK1, PLK3, PMAIP1, PMF1, PMVK, PNKD, PNP, PNPLA3, PNRC2, POGK, POLE2, POLR1D, POLR3B, POLR3C, POLR3GL, POPDC3, PPA1,
PPIH, PPM1B, PPM1D, PPM1H, PPM1K, PPM1N, PPP1R14B, PPP1R15B, PPP1R7, PPP2R1B, PPP2R5A, PPP2R5B, PPP3CB, PRCC, PRDM1, PRDM10, PRDM11, PRDX6, PRIM1, PRKAA2, PRKAB1, PRKAB2, PRKD1, PRMT6, PRNP,
PROX1, PRPF38A, PRPF38B, PRSS23, PSAP, PSEN2, PSKH1, PSMA5, PSMB2, PSMB3, PSMB4, PSMD12, PSMG1, PSRC1, PSTK, PTGER2, PTGER4, PTGS2, PTHLH, PTMA, PTMS, PTP4A1, PTP4A2, PTPMT1, PTPN12,
PTPN13, PTPN14, PTPRH, PTPRR, PTPRU, PTTG1IP, PTX3, PUM1, PYGB, PYROXD2, QKI, RAB11A, RAB20, RAB2A, RAB33A, RAB35, RAB36, RAB4A, RABGAP1L, RAD18, RAD51AP1, RALGPS2, RAMP1, RANBP17, RANBP9,
RANGAP1, RAP2A, RAP2B, RAPGEF5, RARG, RASEF, RASGEF1A, RASGEF1B, RASGRF1, RASSF5, RASSF9, RB1CC1, RBBP5, RBM15, RBM20, RBM39, RBM4, RBM45, RBM8A, RBP1, RCAN3, RCBTB1, RCC1, RCC2, RCHY1,
RCOR3, RCSD1, RDH10, RDH5, RDX, REEP3, REG4, RELA, RELT, RERE, RERG, RFESD, RFX5, RGS1, RGS12, RHCG, RHOD, RHOU, RICTOR, RIN1, RIN3, RIPK2, RIT1, RNASE12, RNASE4,
RNASEL, RNF10, RNF11, RNF125, RNF141, RNF157, RNF169, RNF181, RNF186, RNF187, RNF19B, RNF207, RNPEP, ROR1, RP1, RPAP3, RPF1, RPL22, RPL26, RPL41, RPL5, RPLP1, RPP30, RPRD2, RPS26,
RPS27, RPS6KB1, RPS6KC1, RPUSD4, RRP15, RSBN1, RSRC1, RSRC2, RSU1, RWDD3, RXFP2, RXFP4, S100A1, S100A10, S100A11, S100A16, S100A2, S100A5, S100A6, SAAL1, SACK1F, SAMD10, SAMD13, SAMD4B, SAR1A,
SAV1, SCD, SCEL, SCN4A, SCP2, SCRN1, SCYL3, SDCCAG8, SDHA, SEC11A, SECISBP2L, SELP, SELPLG, SEMA4G, SERBP1, SERPINA1, SERPINA3, SERPINA6, SESN1, SET, SETD1B, SF3A3, SF3B4, SFMBT1, SFPQ,
SFT2D2, SFTPA2, SGMS2, SGPL1, SGSM3, SH2D5, SH3BP2, SH3BP5L, SH3YL1, SHC1, SHC4, SHISA2, SHOC2, SIL1, SIN3A, SIRT1, SIX1, SLC11A2, SLC12A7, SLC13A2, SLC15A4, SLC16A4, SLC16A6, SLC20A1, SLC22A15,
SLC23A1, SLC25A28, SLC25A30, SLC25A33, SLC25A39, SLC25A44, SLC26A9, SLC2A10, SLC30A1, SLC35A1, SLC35D1, SLC35F5, SLC36A4, SLC38A10, SLC38A2, SLC39A1, SLC3A2, SLC43A1, SLC44A3, SLC45A3, SLC5A11, SLC5A3, SLC7A11, SLC7A6, SLC9A1,
SLFN5, SLMAP, SLTM, SMAD6, SMAD7, SMC3, SMCHD1, SMG5, SMPD1, SMPDL3B, SMYD2, SNRPE, SNX27, SNX5, SNX7, SNX9, SOCS2, SOCS4, SOS2, SOX13, SOX5, SP100, SP3, SPACA1, SPAG16,
SPAG4, SPAG9, SPATA4, SPATA6, SPDEF, SPINT2, SPIRE1, SPNS2, SPPL2A, SPRED1, SPRR1A, SPRR1B, SPRR3, SPSB1, SPTBN1, SPTBN2, SRP72, SRP9, SRPK1, SSBP3, SSH1, SSH2, ST3GAL1, ST3GAL6, ST6GALNAC1,
ST7, STAG2, STAM, STAMBP, STARD10, STARD4, STARD7, STAT6, STIL, STIM1, STK17B, STK32B, STK38, STK40, STMN1, STRA6, STRN3, STX2, STX3, STX5, STX6, STXBP3, STXBP4, SUCNR1, SUDS3,
SUPV3L1, SWAP70, SYDE2, SYF2, SYT12, SYTL1, TACSTD2, TADA1, TAF10, TAF11, TAF12, TAF4B, TAGLN2, TALDO1, TANK, TAX1BP1, TBC1D12, TBC1D14, TBC1D15, TBC1D2B, TBC1D8, TBCE, TBL1XR1, TCEA2, TCERG1,
TCF7L2, TCN2, TEAD1, TFAM, TGFB2, TGFBR2, THAP8, THBD, THBS1, THBS3, THRA, THRAP3, THYN1, TIAL1, TIFA, TIGD2, TIMM10, TIPRL, TLCD1, TLE3, TLL1, TM2D1, TM7SF3, TM9SF3, TMBIM4,
TMCC3, TMCO4, TMED2, TMED6, TMEM109, TMEM117, TMEM123, TMEM126B, TMEM144, TMEM167B, TMEM169, TMEM170B, TMEM205, TMEM233, TMEM39B, TMEM59, TMEM63A, TMEM69, TMEM87A, TMEM87B, TMPRSS13, TMPRSS4, TMX1, TNFRSF12A, TNFRSF14,
TNFSF18, TNKS2, TNNT2, TNPO1, TNRC6B, TOM1L1, TOMM20, TOMM40L, TOP1, TOR1AIP1, TP53RK, TPCN1, TPRG1L, TPX2, TRAF3IP2, TRAF4, TRAF5, TRAF6, TRAFD1, TRAPPC3, TRDMT1, TRIB1, TRIM17, TRIM25, TRIM34,
TRIM44, TRIM6, TRIM8, TRIP11, TRNAU1AP, TRPC4, TRPV2, TSFM, TSG101, TSLIG1, TSLIG3B, TSLIG3C, TSPAN15, TTBK2, TTC13, TTC22, TTC9B, TTLL6, TUBA1B, TUFT1, TUT1, TXNIP, TXNL1, TYSND1, TYW3,
UAP1, UBASH3B, UBC, UBE2L6, UBE2N, UBE2Q1, UBE3C, UBE4B, UBL3, UBQLN4, UBR4, UBXN10, UBXN2A, UCHL3, UCK2, UCP2, UFC1, UGCG, UGDH, UGP2, UGT2B4, UHRF1, UNK, UPF1, UQCR11,
UQCRH, UROD, UROS, USP1, USP12, USP3, USP32, USP33, USP34, USP47, USP48, USP5, USP6NL, UVRAG, VAMP4, VASP, VAV3, VCAM1, VCL, VDAC2, VEZF1, VILL, VPS11, VPS13D, VPS35,
VPS37C, VPS37D, VPS45, VPS53, VSIG2, VWCE, WASF2, WBP4, WDR26, WDR35, WDR44, WDR74, WHAMM, WNK1, WWTR1, XDH, XKR8, XPA, XPO1, XPR1, XRN2, YAP1, YARS2, YEATS4, YIPF3,
YOD1, ZBED2, ZBTB25, ZBTB40, ZBTB41, ZBTB44, ZBTB48, ZBTB7B, ZC3H10, ZC3H11A, ZC3H12A, ZC3H12C, ZC3H7A, ZCCHC24, ZDHHC1, ZDHHC5, ZDHHC8, ZFP30, ZFP36L1, ZFYVE9, ZHX3, ZMIZ1, ZMYM6, ZMYND11, ZMYND12,
ZMYND8, ZNF207, ZNF219, ZNF281, ZNF33A, ZNF341, ZNF354B, ZNF362, ZNF410, ZNF436, ZNF438, ZNF440, ZNF487, ZNF488, ZNF503, ZNF511, ZNF518A, ZNF579, ZNF644, ZNF652, ZNF687, ZNF692, ZNF695, ZNF697, ZNF740,
ZNF770, ZNF839, ZNFX1, ZNHIT6, ZNRF1, ZRANB2, ZSCAN20, ZZZ3

Study: PMID:26769127
